Flattened Epiphysis
Homo sapiens, Harmonizome dataset DisGeNET Gene-Phenotype Associations

Abnormal flatness (decreased height) of epiphyses. (Human Phenotype Ontology, HP_0003071)

Link: https://www.disgenet.org/browser/0/1/0/C1857527
Set type: phenotype
Association: gene-phenotype associations curated from genetic association studies
Measurement: genetic association by data aggregation from genome-wide association and other genetic association studies

Genes (11):
- SLC10A7 (solute carrier family 10 member 7)
- EIF2AK3 (eukaryotic translation initiation factor 2 alpha kinase 3)
- COL9A2 (collagen type IX alpha 2 chain)
- CCN6 (cellular communication network factor 6)
- MMP13 (matrix metallopeptidase 13)
- IFT122 (intraflagellar transport 122)
- CHST3 (carbohydrate sulfotransferase 3)
- RAB33B (RAB33B, member RAS oncogene family)
- COL2A1 (collagen type II alpha 1 chain)
- CANT1 (calcium activated nucleotidase 1)
- SLC26A2 (solute carrier family 26 member 2)
